L-tryptophan transmembrane transporter activity
Drosophila melanogaster, Gene Ontology annotations

Enables the transfer of L-tryptophan from one side of a membrane to the other. Tryptophan is 2-amino-3-(1H-indol-3-yl)propanoic acid.

Identifier: GO:0015196
Synonyms: L-tryptophan permease activity
Parent terms: is a aromatic amino acid transmembrane transporter activity; is a L-amino acid transmembrane transporter activity
Aspect: molecular function
Evidence codes: IMP mutant phenotype

Genes annotated directly (1):
- w (white): enables, IMP PMID:10407069; IMP PMID:6788034
